Set: LINC02229
Species: Homo sapiens
Database: Enrichr library lncHUB lncRNA Co-Expression
Set type: genes whose expression correlates most with the named gene across public RNA-seq samples
Resource: https://amp.pharm.mssm.edu/lnchub/

Genes (100):
MAPKAPK2, CSNK1A1L, VAV3, KRT6B, SLC19A2, SESN3, CCDC126, HRAS, KCNJ3, FGD3, GFRA1, KRT75, PKIB, CATSPER3, N4BP3, PPM1J, MINDY1, TMEM63C, KRTDAP, AMFR, OR4L1, BLVRA, RTN4RL1, TNNI3K, DACH1,
KCNK6, DNAJC1, RGS22, NHLRC4, IRX5, KRT73, RABEP1, NAPA, FAM174A, ATP6AP1, CELSR1, CETN3, CYB5R1, DHX29, SDR9C7, ESR1, AGR3, LRRC53, ENOX1, SFN, IPPK, KRT16, BNIPL, ATP1A4, NTRK1,
FABP5, DEFB103B, C5AR2, FAM161B, DEFB103A, PASK, GATA3, THEM5, KRT32, LMX1B, MRPS30, SCUBE2, ACTR10, MAST4, PCSK1, TBC1D9, EOLA1, TLE3, KCNK7, S100A7P3, COX6C, TPRG1, BPIFC, CT62, SLC6A2,
LGALS7B, CSNK1A1, LRTM2, RHOD, FSIP1, HSPA2, OR6P1, DNAJC12, PTPRT, EVL, KRT6C, TMEM25, CRIP1, HDC, CENPP, RET, ADCY1, MAGED2, GALNT6, CHST8, ANKRD31, CHST1, PRKACB, LGALS7, ZNF552
